Organism: Homo sapiens
Source: Enrichr library Rare Diseases GeneRIF Gene Lists
Set type: genes associated with a disease
Resource: https://www.ncbi.nlm.nih.gov/gene/about-generif

Genes (19):
- SRSF1 (serine and arginine rich splicing factor 1)
- LEP (leptin)
- MAT1A (methionine adenosyltransferase 1A)
- LMBRD1 (LMBR1 domain containing 1)
- CBS (cystathionine beta-synthase)
- PGRMC1 (progesterone receptor membrane component 1)
- F5 (coagulation factor V)
- MMADHC (metabolism of cobalamin associated D)
- MMACHC (metabolism of cobalamin associated C)
- CBLC (Cbl proto-oncogene C)
- MTRR (5-methyltetrahydrofolate-homocysteine methyltransferase reductase)
- MTR (5-methyltetrahydrofolate-homocysteine methyltransferase)
- ELN (elastin)
- MTHFR (methylenetetrahydrofolate reductase)
- ADAMTSL4 (ADAMTS like 4)
- ABCD4 (ATP binding cassette subfamily D member 4)
- PON1 (paraoxonase 1)
- FBN1 (fibrillin 1)
- SCD (stearoyl-CoA desaturase)

Set: Homocystinuria
